Transcription factor: HES2 (hes family bHLH transcription factor 2)
Species: Homo sapiens
Database: ChEA3 tissue library, pancreas
Content: genes co-expressed with the factor in samples of this tissue

Co-expressed genes (300):
PKP1, TMEM213, GREP1, KLHL35, LGALS7B, DSG3, SERPINB5, ALDH3B2, SAA4, AREG, KLRG2, ATP6V1B1, AMTN, LAMA3, GML, LYPD3, NCCRP1, CAPNS2, ZNHIT1P1, CALML5, OBP2A, GSDMC, PRSS27, UPP1, SOX15,
MEAK7, IL18, BBOX1, ATP5MC1P6, ESPN, GNB1L, NDE1, TMEM52B, ARHGEF4, OTOP2, CCBE1, FAM111B, SLPI, ICAM4, ATP13A5, IRX3, CLDN8, ST3GAL4, BNIPL, PGLYRP4, POLR1G, RP11-885L14.1, MORN1, PRR11, MICALL1,
RCCD1, ARHGAP11B, IRX5, INHBB, GPCPD1, CHST6, RNF225, CLN3, SFN, MCM8, RTKN2, EYA2, BAIAP2, ADAD2, CYP27C1, GPR87, RHOD, CTB-60B18.23, FAM25A, PEDS1, CDH4, MECR, SDC1, LAMB3, CLMB,
CCDC150, BCAS4, CMYA5, ACSF2, KRT6B, ZFYVE21, PPARGC1B, LGALS7, EEF2K, RCC2, LCTL, SNX5, SPC24, PAQR7, SNAPC1, NKX2-4, RNF222, WRAP73, RRP1, KRT5, TCAM1P, PGAP2, CTD-2206N4.4, MYCBPAP, GBP6,
FNDC10, JMJD7-PLA2G4B, IL1A, DDX55, LY6K, EFCAB11, PIF1, LRRC26, PI3, SLC52A1, SLC2A9, HCAR1, SIX4, DHODH, ABCB9, ZNF169, RP1-272E8.1, RAET1E, PUS1, OTX1, PHACTR3, FBXL18, TMEM120B, GRAMD2A, XRCC2,
A2ML1, DBF4B, CEP57, PIWIL1, KYAT1, PPP1R3G, ATAD3B, CHEK1, TMEM265, LYPD5, DFFB, KCNG1, GAPDHP54, TFAP2A, MMS22L, SUN3, JMJD7, NOM1, CYP27B1, CYP11B1, AHNAK2, LRRC8A, SLC16A3, ABHD1, CARD9,
KLK14, QPCTL, TRIM29, IRX6, TRIM65, PORCN, SPATS2, KIF18B, P2RY6, FAM9B, DNAJA3, MYO19, TESMIN, SMYD4, PTPN14, DSC3, BLCAP, KRT86, FBXO44, TRIM7, SLX4, PLCXD1, METTL8, UNKL, RP11-5N19.3,
SPATA33, CAST, RAB42, CA6, RHBDL2, KAZALD1, KRT17P3, ZNF665, ATP2A1, SAA2, ADGRD2, ISOC2, EPGN, CARS1P2, GEN1, DFFA, IER5, DCST1, ITGA6, RBMS2, JAG2, KNTC1, TBC1D2, CRABP2, PTK6,
PKD1L2, PAAF1, PAGE3, GJB3, RP11-849H4.2, CRIP1, PLEKHG5, GPR157, SNX15, NDUFV1, WDR55, ZNF716, RILPL1, RP11-385D13.1, FCF1, XKR5, CDCA4, RBM28, CEACAM22P, FAAP24, ARHGEF19, HTR7, DNASE1L1, PAX9, AVPI1,
CCDC9B, FAM86C1P, HFE, TMEM156, SPMIP9, NUBPL, ARL5C, KPLCE, TMEM266, KRT12, GRHL3, SLC6A11, TMEM154, ALDH1L1, CHAF1B, AIPL1, AMD1P4, RP11-347C12.3, KRT77, MPZL2, SKA1, OSBPL3, DDX27, PSMD10P2, INTS11,
COMMD4, SRGAP1, SNRPGP13, SIM2, BNC1, RP11-551L14.8, RAD9A, SH3BP2, DRAXIN, RNF207, PHLDA3, CD164L2, KCNJ12, FOXRED1, TSPAN10, PRB3, FBXW10, CFAP74, E2F7, DNAH3, TOP2A, GINS1, CROCCP2, CLIC3, C1QTNF6,
NANOG, CT62, CDC6, ASB18, MYLK4, TMEM138, NOC2L, KCNJ14, MAB21L4, FAM86C2P, NFS1, MYOF, HMGA1, WDR62, GJB5, FBXO24, LRRC57, RHBDL1, COA7, LRRC37A9P, CGREF1, CCL16, QTGAL, RP11-270F18.2, TARBP1
